Organism: Mus musculus
Source: MSigDB 2026.2.Mm, Mammalian Phenotype Ontology

Members (15):
- Gatm (glycine amidinotransferase (L-arginine:glycine amidinotransferase))
- Lepr (leptin receptor)
- Mad2l2 (MAD2 mitotic arrest deficient-like 2)
- Muc13 (mucin 13, epithelial transmembrane)
- Muc2 (mucin 2)
- Ndst4 (N-deacetylase/N-sulfotransferase (heparin glucosaminyl) 4)
- Nrip1 (nuclear receptor interacting protein 1)
- Pls1 (plastin 1 (I-isoform))
- Prap1 (proline-rich acidic protein 1)
- Rasa1 (RAS p21 protein activator 1)
- Rnf186 (ring finger protein 186)
- Terc (telomerase RNA component)
- Tmem258 (transmembrane protein 258)
- Tnfaip8 (tumor necrosis factor, alpha-induced protein 8)
- Trp53 (transformation related protein 53)

Gene set: MP_INCREASED_ENTEROCYTE_APOPTOSIS
increase in the timing or the number of enterocytes undergoing programmed cell death
Exact source: MP:0008885
